Organism: Bos taurus
Source: Gene Ontology annotations
Aspect: molecular function
Evidence codes: IBA biological aspect of ancestor; IEA electronic annotation

Genes annotated directly (6):
- HS3ST1: enables, IEA
- HS3ST5: enables, IEA
- HS3ST4: enables, IEA
- HS3ST3A1: enables, IBA; IEA
- HS3ST3B1: enables, IBA; IEA
- HS3ST2: enables, IBA

GO term: [heparan sulfate]-glucosamine 3-sulfotransferase activity
Catalysis of the reaction: alpha-D-glucosaminyl-[heparan sulfate](n) + 3'-phosphoadenylyl sulfate = 3-sulfo-alpha-D-glucosaminyl-[heparan sulfate](n) + adenosine 3',5'-bisphosphate + H+.
Identifier: GO:0008467
Parent terms: is a heparan sulfate sulfotransferase activity
